Organism: Homo sapiens
Source: DisGeNET, all sources
Class: Disease or Syndrome

Score below 0.1, mostly text-mined (20):
CD101, HSP90AA1, IFNG, MBL2, DBF4, FXYD4, CARD9, CCR1, ELK3, ENO1, FCGR1A, FCGR1BP, MTOR, IFIT2, IL17A, MTX1, PSAP, SETD1A, MAP1LC3B, LRRCC1

Disease: Invasive Candidiasis
UMLS: C1609535
